Organism: Candida parapsilosis CDC317
Source: Gene Ontology annotations
Aspect: cellular component
Evidence codes: IEA electronic annotation

Genes annotated directly: part of, IEA (8):
- CPAR2_200060 (uncharacterized protein)
- CPAR2_201220 (cleavage polyadenylation factor subunit)
- CPAR2_303370 (Nrd1 complex RNA-binding subunit)
- CPAR2_406030 (uncharacterized protein)
- CPAR2_602120 (uncharacterized protein)
- CPAR2_805580 (CCR4-NOT core subunit)
- PAP1 (polynucleotide adenylyltransferase)
- VPS22 (ESCRT-II subunit protein)

GO term: Mei2 nuclear dot complex
A ribonucleoprotein complex that forms during meiotic prophase in a fixed position in the horsetail nucleus; contains Mei2 and meiRNA. May play a role in the progression of meiosis I.
Identifier: GO:0033620
Synonyms: Mei2 dot
Parent terms: is a nuclear protein-containing complex; is a ribonucleoprotein complex
